YAPC
Homo sapiens, Harmonizome dataset COSMIC Cell Line Gene Mutation Profiles

Set type: cell line
Association: gene-cell line associations by mutation of gene in cell line
Measurement: gene mutation by data aggregation

Genes (426):
ABCA13, ABCC10, ACCS, ACCSL, ACSM1, ACTR8, ADGRF4, ADGRG4, ADSS1, AFTPH, AGGF1, AHCTF1, AHNAK, AHNAK2, AK8, ALCAM, ALOX12B, ALPL, ANKRD26, ANKRD30BL, ANKRD36C, ANO4, ANO7, ARIH1, ARRDC1,
ASB15, ASCC3, ASTN2, ATP11A, ATP1A4, ATP8A2, ATXN7, B3GNT6, BAP1, BCAS3, BCR, BLTP1, BLTP2, BMP4, BMPER, BOC, BRDT, BRICD5, C1QC, C5, CABIN1, CACNA1B, CACNA1H, CACNA2D2, CAND2,
CARD11, CCDC13, CCDC144A, CCDC22, CCDC57, CCDC7, CCDC92, CD200R1, CD300LB, CD40, CDH23, CDHR5, CELSR2, CEP192, CES1, CHD1L, CHTOP, CIT, CLASP1, CLEC16A, CLUH, CNOT2, COG6, COG7, COL5A2,
COL6A6, COL7A1, CPAP, CRYGC, CSF3R, CSMD2, CSN2, CYB5R2, CYP2A13, CYP4V2, DAND5, DCAF6, DCC, DDX50, DDX60L, DENND3, DHX29, DIAPH1, DIDO1, DMD, DNAH6, DNAH8, DNAJC10, DOP1B, DSC3,
DSG1, DYRK2, ECE1, ECHDC1, EFCAB3, EFL1, EIF2B1, ELAVL1, ELMO1, ELOVL5, ELP1, EMCN, EML4, ENPP1, EPB41L3, EPHB6, ERCC5, EVC2, EXO1, FAM149B1, FAM47B, FAM90A20, FANCA, FARP2, FASTK,
FBXO8, FCGBP, FER1L6, FGFR3, FGFRL1, FITM2, FLG, FLYWCH1, FMO6P, FNBP4, FOXG1, FPGS, FRMD4B, FRYL, FSCN1, GABRR2, GALE, GARNL3, GBP4, GCNT2, GGA2, GGTLC1, GIPR, GLIS3, GLYATL3,
GOLGA4, GPLD1, GPR160, GPSM1, GRHL2, GRIA1, GRID2IP, GSPT2, GSTK1, HCLS1, HEATR5A, HELB, HERC1, HERC2, HHIPL2, HLA-C, HNRNPM, HRH3, HSPA4L, HSPG2, HTT, HYDIN, ICE1, IFIH1, IGF2R,
IL18RAP, INF2, IQSEC3, JPH4, KCNIP1, KCNJ15, KCNK10, KCTD3, KDM4B, KIAA1671, KIR3DX1, KLHL2, KPNA3, KRAS, KRT28, KRT38, KRT78, KRTAP10-7, KRTAP4-16, KRTCAP3, L3MBTL1, L3MBTL3, L3MBTL4, LILRB2, LONRF2,
LOXL1, LPO, LRP5, LRRC49, LRRC66, LTBP1, LTBP4, MAGEC1, MAGI1, MAP2K3, MAP3K12, MAPK9, MAST4, MC2R, MCMDC2, MDN1, MED13, MEPCE, MERTK, MICB, MLH3, MRGPRD, MRPL23, MRPL44, MSH4,
MSR1, MTCL2, MUC12, MUC2, MUC4, MUC5AC, MUC5B, MVK, MXRA5, MYH2, MYLK, MYOF, MYOM2, MYOM3, NALCN, NBL1, NBPF10, NCLN, NCOR2, NEB, NFE2, NFKB2, NMB, NMNAT3, NUP214,
NUTM2G, OAS2, OBSCN, OMG, OR10A7, OR1D5, OR2L1P, OR4D11, OR52A1, OR52E8, OR52I2, OR6S1, OR7C2, OSMR, P4HB, PAGE3, PALD1, PALM3, PAPPA2, PC, PCDHGA8, PCGF2, PCOLCE, PDGFD, PDXDC2P-NPIPB14P,
PDZD2, PI4KA, PKD1L1, PKD1L2, PKIG, PLA2G4E, PLPP7, PLPPR4, POLR3F, POM121C, PPL, PPP1R8, PPP2R1B, PPP4R4, PRAMEF1, PRDM1, PRKCI, PROS1, PROX2, PRSS36, PTCD3, PTER, PTPN4, PTPRB, PVRIG,
PXDNL, RAB3GAP2, RAD51D, RAPH1, RASAL3, RAVER1, RBAK, RBFOX2, RBKS, RGS6, RHOG, RIMS1, ROR2, ROS1, RPS4Y2, RTL1, RTP4, RWDD2B, RXFP1, SAMD11, SAV1, SBF2, SCAMP3, SCN7A, SDHA,
SEC14L3, SEC24A, SECISBP2L, SH3TC1, SLC12A3, SLC25A23, SLC25A3, SLC25A48, SLC35F4, SLC38A12, SLC49A3, SLC4A8, SLC60A2, SLC9A9, SMAD4, SMARCC1, SNAPC1, SP7, SPG21, SPIRE2, SPTBN4, SPTBN5, SQLE, SSTR3, ST14,
STK31, SUPT6H, SUSD3, SYNE1, SYNJ1, TAF5L, TAS2R14, TBC1D8B, TBCD, TBXT, TCHH, TECPR1, TENM4, TGM3, TGS1, THSD7B, TICAM1, TIMMDC1, TLE3, TMC4, TMC6, TMED2, TMEM168, TNFRSF1B, TP53,
TRAF3IP2, TRAF3IP3, TRAM1, TRIM24, TRIM38, TRIO, TRIP6, TTN, TUB, UBQLN2, UBR1, UBR2, UBXN11, UEVLD, UGT3A2, UNC13A, UNC45B, UNC5B, USP20, USP3, USP37, USP47, VEGFB, VPS13B, VPS35,
VWA5B2, VWDE, WASH3P, WDR17, WDR36, WHRN, WWP2, XRCC3, YBX1, ZC3H13, ZFYVE26, ZNF142, ZNF257, ZNF276, ZNF302, ZNF383, ZNF443, ZNF606, ZNF658, ZNF675, ZNF74, ZNF777, ZNF878, ZNF99, ZNG1A,
ZZEF1
